Organism: Mus musculus
Source: miEAA, GO Annotations indirect mature

microRNAs (21):
mmu-miR-33-5p mmu-miR-136-5p mmu-miR-133a-3p mmu-miR-758-3p mmu-miR-340-5p mmu-miR-495-3p mmu-miR-124-3p mmu-miR-155-5p mmu-miR-330-5p mmu-miR-1a-3p mmu-miR-338-3p mmu-miR-196a-5p mmu-miR-190a-5p mmu-let-7a-5p mmu-miR-494-3p mmu-miR-1192 mmu-miR-208a-3p mmu-miR-5101 mmu-miR-499-5p mmu-miR-208b-3p mmu-miR-301b-3p

microRNA set: positive regulation of epithelial cell proliferation involved in lung morphogenesis (GO:0060501)
